Familial primary hypomagnesemia with hypercalciuria and nephrocalcinosis with severe ocular involvement ORPHA:2196
Homo sapiens, Enrichr library Orphanet Augmented 2021

Set type: genes associated with a disease
Resource: http://www.orphadata.org/

Genes (101):
DCAF12L1 DRAXIN C13orf42 PRDM14 PCDH11X IGF2BP1 FOXI3 LEFTY2 GPC3 APELA TERF1 ART5 CRIPTO3 NR6A1 COL9A1 ARID3B UCMA GDF3 IGDCC3 HIF3A SOX3 UGT3A1 FAM220CP AMT VRTN
IGSF1 MIXL1 FGF4 PIPOX UGT3A2 BHMT SALL4 KLHDC7A CLDN19 ZSCAN10 DDX25 SLC16A12 ZFP42 SPMIP5 OTX2 CRIPTO DLK1 TCF7L1 SLC7A3 LIN28A HUNK FIGNL2 DPPA2 AFP CA14
HES3 ACVR2B NANOGP1 QPRT RND2 CTSV CENPVL1 FREM2 DPPA4 CNMD CHST9 VN1R51P POU5F1 PROM1 TAFA4 L1TD1 CECR2 NANOG PLCXD1 CRABP1 CRYGEP GH2 FBN3 CDX4 IGLON5
DGKK PCYT1B NMRK2 CLDN6 LRAT TRIM24 LIN28B COL26A1 COL2A1 DACT2 GAL3ST3 RNASEH1P1 RHBG CER1 TRIM71 ZIC3 ECEL1P1 NANOGP8 OR52A1 GET1P1 GUCA1A CAPN6 MYCN PLEKHG4B PLA2G3
SELENOV
